Organism: Macaca mulatta
Source: Gene Ontology annotations
Aspect: biological process
Evidence codes: IEA electronic annotation

Genes annotated directly (1):
- PPP1R3B (protein phosphatase 1 regulatory subunit 3B): involved in, IEA

Further genes annotated to more specific terms (2):
- INS (insulin)
- PHKA1 (phosphorylase kinase regulatory subunit alpha 1)

GO term: regulation of glycogen catabolic process
Any process that modulates the frequency, rate or extent of the chemical reactions and pathways resulting in the breakdown of glycogen.
Identifier: GO:0005981
Synonyms: regulation of glycogen breakdown; regulation of glycogen catabolism; regulation of glycogen degradation; regulation of glycogenolysis
Parent terms: is a regulation of carbohydrate catabolic process; is a regulation of glycogen metabolic process
Regulates: regulates glycogen catabolic process
Child terms with annotated genes: negative regulation of glycogen catabolic process (2); positive regulation of glycogen catabolic process (1)
